Organism: Homo sapiens
Source: Harmonizome dataset GeneRIF Biological Term Annotations
Set type: biological term
Association: gene-biological term associations from literature-supported statements describing functions of genes
Measurement: association by literature curation

Genes (30):
- TRPC5 (transient receptor potential cation channel subfamily C member 5)
- LEP (leptin)
- F3 (coagulation factor III, tissue factor)
- CFH (complement factor H)
- ICAM1 (intercellular adhesion molecule 1)
- TRPC1 (transient receptor potential cation channel subfamily C member 1)
- CYP4Z1 (cytochrome P450 family 4 subfamily Z member 1)
- EZH2 (enhancer of zeste 2 polycomb repressive complex 2 subunit)
- PPARA (peroxisome proliferator activated receptor alpha)
- CXCR4 (C-X-C motif chemokine receptor 4)
- APP (amyloid beta precursor protein)
- FADS3 (fatty acid desaturase 3)
- HABP2 (hyaluronan binding protein 2)
- CRP (C-reactive protein)
- PTGS1 (prostaglandin-endoperoxide synthase 1)
- PTGS2 (prostaglandin-endoperoxide synthase 2)
- CD36 (CD36 molecule (CD36 blood group))
- PPARG (peroxisome proliferator activated receptor gamma)
- TNF (tumor necrosis factor)
- FADS2 (fatty acid desaturase 2)
- ADORA1 (adenosine A1 receptor)
- ARMS2 (age-related maculopathy susceptibility 2)
- NOS3 (nitric oxide synthase 3)
- ABCB1 (ATP binding cassette subfamily B member 1)
- PLA2G7 (phospholipase A2 group VII)
- ALOX5 (arachidonate 5-lipoxygenase)
- FADS1 (fatty acid desaturase 1)
- ALOX15 (arachidonate 15-lipoxygenase)
- APOE (apolipoprotein E)
- ADIPOQ (adiponectin, C1Q and collagen domain containing)

Gene list: omega3
